Disease: neurofibrosarcoma
Species: Caenorhabditis elegans
Database: Alliance of Genome Resources disease annotations
Description: A malignant tumor that arises from small cutaneous nerves, is locally aggressive, and has a potential for metastasis. Characteristic histopathologic features include proliferating atypical spindle cells with slender wavy and pointed nuclei, hypocellular areas, and areas featuring organized whorls of fibroblastic proliferation. The most common primary sites are the extremities, retroperitoneum, and trunk. These tumors tend to present in childhood, often in association with NEUROFIBROMATOSIS 1. (From DeVita et al., Cancer: Principles & Practice of Oncology, 5th ed, p1662; Mayo Clin Proc 1990 Feb;65(2):164-72)
Identifier: DOID:3512
Synonyms: neurofibrosarcomas; neurogenic sarcoma; neurogenic sarcomas; neurosarcoma
Parent terms: is a fibrosarcoma; is a neurofibroma
Evidence codes: IEA electronic annotation

Associated genes (1):
- mdl-1 (Mad-like protein 1): implicated via orthology, IEA based on MXI1 (Hsa)
